Organism: Canis lupus familiaris
Source: Gene Ontology annotations
Aspect: biological process
Evidence codes: IEA electronic annotation

Genes annotated directly (3):
- DNMT1 (DNA methyltransferase 1): involved in, IEA
- UHRF1 (ubiquitin like with PHD and ring finger domains 1): involved in, IEA
- HLTF (helicase like transcription factor): involved in, IEA

GO term: chromosomal DNA methylation maintenance following DNA replication
The process that maintains methylated cytosine in newly synthesized DNA following DNA replication. After the establishment of novel DNA methylation marks, the newly created patterns must be faithfully transmitted by maintenance DNA methyltransferases during cell division.
Identifier: GO:0141119
Synonyms: DNA methylation maintenance following cell division; DNA methylation maintenance following DNA replication; genome methylation maintenance following DNA replication
Parent terms: is a chromatin organization
